Organism: Homo sapiens
Source: Harmonizome dataset BioGPS Cell Line Gene Expression Profiles
Set type: cell line
Association: gene-cell line associations by differential expression of gene across cell lines
Measurement: gene expression by microarray

High expression (1108):
XRCC4, KLHDC4, ZNRD2, PIERCE1, PPIE, KLK8, CTC1, ERCC8, KXD1, CALHM2, TTI2, RABGGTA, RNFT2, SLC68A1, NTSR1, LPAR2, ADIRF, PIAS4, RNF141, NLRP2, TEDC2, SETD4, BOLA1, MYL2, FBXL15,
NT5C, SARS2, PER1, RPUSD2, VRK3, BORCS6, TNK1, RPAP1, OCEL1, KITLG, PASK, GJA9, SMPDL3B, MAGEB2, PDE9A, PAK6, TAB1, TMCO6, HAPLN2, ZNF574, CHEK2, METTL1, KHDC1L, CINP, WNT16,
HPS6, NUDT2, TBL3, EIF2B4, RUVBL2, DCP1A, MSX1, TRAFD1, BANP, GCAT, ARHGEF1, NPM3, ABHD10, DLEU2, TCF7L2, GATB, CKM, RITA1, WDR18, RPL23, ACTR5, AARSD1, EMC8, DYRK4, CPOX,
NRF1, PRMT5, LSM6, DPH2, TUSC2, HMCES, VPS33B, ZDHHC6, SRSF6, GALK1, WRAP73, RNF31, DCXR, PTCD1, COQ3, GEMIN4, RUVBL1, DNAJC8, SF3B5, MCRS1, SHPK, MRPL2, DEF8, RECQL4, MRPS34,
UTP18, UBE2I, ATP5MC1, ADAMTSL2, OGFOD3, GPN2, USP39, PPRC1, ACACA, NOAZFP, SAE1, GMPPA, PPIH, MRPS30, TMEM161A, RAP1GAP2, CCT7, DPF2, SAP30BP, MECR, GINS3, KBTBD4, CIAPIN1, RABEPK, CHAF1B,
TACO1, FLAD1, MRPS28, SCRIB, WDR74, IER3IP1, WRAP53, NUP37, RPP38, NUP85, SNX11, ING1, DUS2, NME1, SEC23IP, LSM7, CNOT9, E2F6, STOML2, RANGRF, INPP5K, ENDOG, REEP4, RFC5, STRA13,
EFNA3, NUBP1, IMPA1, EMG1, NTHL1, NLE1, TAF12, TMEM177, TK1, BCAT2, PWP2, EIF4ENIF1, PAFAH1B3, DHX16, PLIN3, TBCD, NELFA, OXLD1, CDK5RAP1, IP6K2, POP7, KLHL26, PEX2, ANGEL1, SAP130,
SLC25A15, DMAC2, CFD, EVPL, PRSS50, MKS1, ADAM11, LHPP, KCTD14, SCN1B, MAPT, KLK7, NFATC1, TMEM74B, HS3ST1, NOS3, DHODH, CCNO, IRX4, RAB26, HINFP, KCNMB4, ATPAF2, GJB5, OSR2,
TNNI3, PPP3R1, CDH3, PIGL, MUL1, FAM186A, CNNM2, OPRM1, FAM234B, PAFAH1B2, BNIP1, ZSWIM1, DCLRE1B, MCAT, BYSL, PGS1, POP5, TMEM70, COX6B1, MUTYH, PDCD2, TCTN3, EMC6, CNKSR1, MGMT,
DEDD, PHB1, DDX56, DCTPP1, IPO4, SNRPD2, TWNK, DIMT1, DHX30, MTAP, TMEM187, GRWD1, SCO2, PDCD11, PNPLA4, AMFR, MALL, KAT7, ALAS1, MRPL18, EI24, DDX54, CUTC, AGO2, JMJD6,
CCDC51, NDUFC1, GIN1, JPT1, PDK2, HARS2, ELAVL1, ANAPC10, ZNF593, RAD51C, NOSIP, POLRMT, TARBP2, ATG12, ZNF408, ZNF16, PPOX, CRADD, LAGE3, HAGH, SPR, POLR2H, VDAC3, C11ORF48, DEXI,
C3orf52, INTS8, MRPL13, LCMT1, PUF60, MYG1, TRAP1, SPATA2L, INTS5, EIPR1, DGUOK, MRPS2, ABCF2, CYB5B, ASB6, APEH, ALKBH1, STX10, ASMTL, CARM1, MUM1, R3HCC1, DTYMK, QRICH1, HIF1AN,
ERI3, RPL28, MRM3, RBM14, PSMB3, SNRPG, TBP, EIF4E2, GLOD4, THOC6, MRPL11, MIPEP, ZDHHC3, MTERF3, SNAI1, MRPL49, UPK2, ADAP2, CISH, RPAIN, EPHA1, CST6, HBE1, PRF1, KRT15,
SLC27A5, MMACHC, SLC25A23, ANG, BSPRY, RAC3, KCNE1, ECHDC3, CTRL, NR1H3, ZDHHC18, EEF2KMT, SUOX, KCNQ2, SPEF1, PDE4A, CHD2, NALF2, SYBU, MEX3D, MED21, DDX49, CCNE1, MAPKAPK5-AS1, NUP93,
RBFA, KANK3, REX1BD, THG1L, CYC1, UNC13B, TRIB1, XRCC6, GAMT, MMS19, MRPL58, CERK, FKBPL, NOC2L, PSMD13, COQ9, PEMT, AP3S1, MRPS7, AHCY, PTTG3P, TSFM, TMEM183A, RPL12, KLF2,
MRPL34, IL27RA, NTAQ1, DYNLT1, UQCR10, NXF1, TECR, COX10, DNPH1, XAB2, SF3B2, RIBC2, ATF6B, EDC4, GATAD2A, ACD, ACYP1, MRPL23, MICB, MDC1, ELP4, SLC27A6, MED27, KDM3B, MRPL4,
TEX10, TRAPPC2L, TSEN34, TEX30, GALE, F12, MAPK13, NDUFAB1, SHMT1, MRPS22, CHPF, DVL1, PEX26, TOMM22, NLRX1, SIRT4, ABCF3, LRRC59, MRPL42, ACTR3B, PDP1, TRNAU1AP, TERF2, TFDP1, RNASEH2A,
ZFP36, COX4I1, TTLL4, INTS14, NUTF2, IMPDH1, EXOSC4, SDHAF1, NPRL2, FBXO46, GSDMD, UTS2, AMPD3, DHDDS, TTC4, PLA2G7, TRAIP, CSTA, ACOX2, BAG4, PRRX2, FUT1, MAST3, AIPL1, CTDP1,
MARCHF2, TCF7L1, CASP2, ELMO3, GAL, C1orf115, CRLF1, PRRG2, SYT17, SH3BP1, MAP6D1, TUBBP5, FAAH, SIM2, PPIL6, GTF2E2, HOOK2, SFTPA2, MLF1, NIF3L1, CLCN1, CYP27B1, CEPT1, GJB3, PTDSS2,
GRPEL1, NDUFA3, MRPL35, ETV2, PRKD2, MYBBP1A, FCHO1, MTMR4, TXNL4A, SGF29, SMG8, DNPEP, ESS2, PBK, OXSM, GPHN, ATP6V0B, UBAC1, DPM3, MTOR, TXNL1, BAIAP2, MCM5, TLE2, C12orf43,
EXOSC5, FDX1, ASF1B, SMNDC1, GPKOW, RSAD1, POLR1C, INTS9, WNT10B, PANK4, CFAP20, PSMB5, COPS4, RUSC1, NDUFA8, COPZ1, CDC25C, PRMT1, DNMT3B, TBX19, ACOT11, POP1, SNU13, NDUFA7, SLBP,
KAT8, GGA3, COMMD4, BCS1L, PREB, AREG, ANAPC15, ACSL5, ARF5, PAM16, ABHD11, APTX, POLR1E, XRCC1, AKR7A3, MRPL46, NMU, CHRM5, TMEM11, GPS1, MRPL44, PLAC1, NECAP1, HMBS, TRIM32,
EIF4A3, TSSC4, RNF34, APRT, ADSL, VWA1, NDUFS3, RPL10L, KRT19, BIK, NXT1, POLG2, SF3A2, CIAO2B, SNRNP40, MAEA, CWF19L1, ORC3, UBA52, KAT5, PIDD1, SNRPC, EIF3K, FANCE, PIMREG,
PRORP, H3-3B, H2BC14, LRRC14, DMTN, CLK3, OR2F1, ARMH3, NPHP4, PXMP2, EPHX2, MPZ, TNFSF12, MAOB, CYP26B1, SYN2, SKAP1, ITPKA, FES, TMSB15A, MAP4K2, RBP1, CYP4F11, RPH3AL, PRR5,
SIVA1, STX18, TFIP11, RAP1GAP, AKR1A1, DHX38, NSMCE4A, VPS11, TFB1M, NOC4L, BTNL8, ZFAND1, PGGT1B, ACOT7, NCAPH2, DHX8, STN1, POLR2A, TMEM14A, PLPP2, POLR2I, NKX2-8, TREX1, MLX, SDR39U1,
ELAC2, LRRC42, ELP3, RPIA, DUOX1, LSM1, GAK, HOXB7, ETNK1, SLC35A1, PIGF, DBNDD1, GTPBP3, ZNF263, EEF1D, SORD, NEK2, PPP1R26, PLA2G12A, OIP5, IMP4, TSC22D1, HNRNPL, MZT2A, TMEM126B,
UQCR11, DHX35, EEF1E1, DESI1, DDT, UBE2O, RPSA, TIMM8B, TUBG1, TOR4A, FOXK2, MNX1, TTLL12, CCT4, GINS2, POLR2L, PCYOX1L, CHMP1A, PSMB6, MDH2, SLC39A4, EMC9, DHPS, RPS28, NDUFAF3,
ODF2, UCKL1, CUEDC2, NME3, PCIF1, ASRGL1, STAMBPL1, ESRP2, CCT3, SPRY4, PITPNC1, PAGR1, SUPT4H1, FDXR, RPS15, MCM2, NENF, ANTKMT, LARS2, EIF2B5, SLC37A4, GCN1, PAK1, ZDHHC4, YRDC,
AKR7A2, LSM4, NOD1, BFSP1, GLB1L2, RGCC, BAHCC1, EPPK1, MTA2, PPFIA3, PGAP4, RCL1, ANXA10, RASAL1, VSIG10, HPSE, FBXO2, TESK1, CD3E, ZBTB7A, RPS9, DHRS3, PSMD11, PDE4B, MAIP1,
ADGRF1, DHRS1, SCNM1, LGTN, TIMM8A, LRRC1, UMPS, TXNL4B, ARHGAP19, ZNF672, STK39, GLRX5, PPIL2, SLC22A11, CALML4, NDUFA13, IRF6, CEP76, RNF10, CDC25B, COPS7A, COG4, TAF1C, NOL3, RAB8A,
FASTKD2, EIF4H, MED24, CDC37L1, DHRS7B, CLUH, BORA, NSDHL, MACROH2A2, CPSF6, BIRC5, PPP1R13L, GFER, RBX1, NDUFAF4, UBL5, SMPD2, CLDND1, DDB1, ABHD6, CHTOP, AKAP12, SLC35C1, TMEM147, HAUS5,
CKS2, SIRT3, ACAA1, RPL13, TMEM39A, THOC5, NOP10, SFMBT1, BCKDK, DNMBP, NHEJ1, CIB2, LETM1, MAP1S, CDC20, C19orf53, RPS26, SHQ1, KIAA0930, DSCC1, EHD4, CACTIN, PITPNM3, PCBP1, MRPL40,
DNAJB1, TNNI1, TEFM, SNRPA, RPF1, MRPS18B, DVL2, SEC23B, TNIP2, ARHGEF10L, HPS1, ASIC1, SNAPC4, JMJD7, GPALPP1, GTF2H4, HIKESHI, SMTN, RBM12, INTS11, CLPP, PLCG2, FKBP1B, RHOF, C10orf88,
SERPINB9, KLHL18, KATNBL1, TTC12, CRABP2, TRPM2, ZBED2, REEP1, MST1R, MMP15, MMP11, RNF43, OGDHL, CYB5R2, HHEX, SERTAD3, GMPR, ANO1, DUSP9, RMDN1, FANCA, KCNK5, ABT1, COQ7, BMP4,
HTR2B, VDAC2, ATP5MJ, ITGB3BP, LRRC47, NUP188, ADAM19, PHB2, STK16, SRD5A1, WEE1, AURKB, MACROD1, ECI1, FXN, CDCA4, HDHD5, TYW2, C8A, TICAM1, TMEM160, OTOR, RPS15A, PIH1D1, GTF3C1,
ADNP2, EPS8L1, ADORA2B, NIN, A4GALT, ADGRL1, DDX28, SEMA4D, FECH, TEX264, KCMF1, KRT20, WDR12, TMEM50B, FN3KRP, CRELD2, GAD1, CTDSPL, KANSL1L, ADH1A, DBP, P2RX5, MRPL24, GPN3, HYAL2,
STRN3, CLDN4, RIDA, FASTKD4, CDR2L, TXN2, PDYN, ATP1A3, HDAC3, KCNIP1, GRHPR, TMEM51, LIG1, MPHOSPH6, CYP24A1, TRIM28, PLEK2, OAZ3, EMD, POLR1G, RUNDC3B, CHST7, UBE2M, EZR, TAF5L,
SDF2L1, NDUFB4, GRSF1, THUMPD2, SIGIRR, TGIF1, DUSP2, HMGCL, SIRT7, QTGAL, PLSCR3, NDUFA2, MOSPD1, SMCO4, COX17, CAMSAP1, FUT3, PCGF1, NOTCH1, ISOC2, KEAP1, ELP5, LIPT1, ELF4, TRIAP1,
SURF2, CBX7, FAM149A, KLK6, OTUB2, PRSS3, ESRP1, VPREB3, ZC4H2, AP1M2, HYAL1, EGFL7, GRHL2, IL17RB, DEPDC5, STARD8, PROM1, TNNC1, CTSZ, ZNF500, ENOPH1, CASQ1, MRPL16, SLC30A3, SNRNP70,
ZNF345, UBE2Z, HACL2, MAP3K3, G6PC1, RPLP1, SLC66A2, STARD7, BRME1, SUGP1, DENND2D, AREL1, SNAPC2, TEAD4, WDR83OS, COQ4, PIGV, BAHD1, PUDP, MAD2L1BP, PIM2, MAPKAPK3, RAD54L, TIAM1, FGFR2,
DNAAF5, PTS, SFXN1, KIFC1, AFG2B, TTC39A, F2RL1, HSBP1, UBE3B, BID, EP400, RNFT1, SMYD5, NDC1, ASH2L, PPIAL4A, RNF2, NOL11, PSRC1, GSTZ1, DPP3, RHOD, SURF1, ARTN, PPL,
SCNN1A, NQO2, VPS72, COQ6, COQ8A, GOT1, LILRA2, EIF3G, CENPA, ZPR1, ARFGAP2, NDUFS7, TNNT1, ZNF324B, RPL10A, CDCA8, COMMD10, DNAAF11, ROBO3, FBL, AUNIP, MIER2, ITPRID2, MEN1, PXMP4,
PRR13, NXN, NEIL3, ISYNA1, IL23A, MAP7, MKNK1, OR2H1, NUDC, CAMK2G, LAS1L, PPARG, FARS2, PSMB10, NT5M, KCNA3, PABPC4, RPL18, RNPS1, S100A14, PREP, POLR2G, EDC3, ARC, PEX6,
RAE1, TRIM27, CRYL1, CA11, PRPH, FXYD6, KRT23, CRYM, TBC1D30, LRRK1, SPARCL1, ZBTB48, PLA1A, CCDC86, TRGV5, IDH3B, ETHE1, RBM10, PPCS, DDX41, PCGF2, FGFR4, HOXA7, IGHD, CCNB1,
CXXC1, COMMD3, MVB12B, CBY1, DUSP5, TTLL1, H4C2, MOS

Low expression (568):
IFIT3, KIDINS220, PODNL1, STX16, DYNC2I1, EDEM1, TUG1, ARMC8, RABGAP1, RAB3GAP2, FAN1, DNAJC13, RNF24, THOC2, BICD1, KAT6A, PHIP, SCAF11, CEBPZ, ZC3H13, IPO8, MAN1A2, GOLGA8H, PML, NOTCH2NLA,
PNISR, SLC35E3, BBX, MARCHF6, NIPBL, ZNF292, INO80B, DNMT3A, DYNC1LI2, GOLGB1, PIKFYVE, TCEAL1, RB1CC1, AKAP9, CHD9, BACH1, SETD2, SENP6, KRIT1, SMC5, ZNF12, PICALM, MGA, KIAA0232, EIF4G3,
BPTF, PPIG, PIP, SMCHD1, WASHC4, CEP170, SMC2, ZNF84, NCOR1, NEK1, EIF2AK3, TTC3, WNK1, KDM5A, SLC5A3, TAX1BP1, KAT6B, SEC63, RBBP6, GIGYF2, RECQL, RSF1, ARID4B, CEP350, ARHGAP35,
CLIP1, EEF1A1, PRRC2C, NBPF10, RAB5A, LRRFIP1, ATR, UFM1, GATAD1, SETX, TNPO1, SKIC3, CHD1, SMAP1, KMT5B, CTSF, TPR, STXBP3, ITSN2, MATR3, ZNF638, BTAF1, ATF2, USP47, KTN1,
TOP2B, NEMF, ROCK1, BCLAF1, FRYL, SEC62, TRIM44, DYSF, PRKCI, SCFD1, CDK13, SCD5, DDX3X, TRIM33, ATRX, ZNF432, PHF3, SMC3, VPS13C, AKAP11, LTN1, SPAG9, PANK3, CLASP2, SENP2,
GCC2, PRKD3, RIF1, LRIG1, ROCK2, REV3L, SECISBP2L, EDAR, ZNF146, EIF5B, CSDE1, GAB2, UTP14C, GOLGA4, SUCO, AGGF1, LSM14B, DOK5, SNX13, NAA15, TASOR, SSB, ZKSCAN1, PRPF40A, CHD8,
CCSER2, SRSF5, RPAP3, EXOC1, TTC13, FLRT3, MAP4K5, RANBP2, FNDC3A, PCM1, DKFZP586I1420, TARDBP, ESF1, ERBIN, OPHN1, CLCC1, EPM2AIP1, CENPC, DMTF1, CYTH3, KIF5B, MAP3K2, FAM20B, XPOT, HIVEP2,
ZNF24, PPP1R12A, USP8, ZNF148, ACAP2, EPRS1, PPIP5K2, PIK3C2A, MSH3, HAUS2, PBRM1, RBM25, SERINC1, YME1L1, CBLB, DMXL2, CD2AP, JMJD1C, OPA1, COPB2, LARP1, KRAS, SREK1IP1, MTR, RPL39L,
NNT, EIF2AK2, UBXN4, DCUN1D2, TGOLN2, BLTP1, TXNDC9, PAXBP1, USP9X, STAG1, HNRNPUL1, TCF12, HLA-DOA, DICER1, PDIA3, TCAF1, ZC3HAV1, REST, SOS2, MFAP3, PKN2, RFC1, NKTR, SREK1, TASOR2,
MXD4, DYNC1I2, TARBP1, LRRC8D, DNAJC10, UBXN7, OSBPL8, MSL2, MAN2A1, TUT7, IQGAP1, ATN1, OXSR1, GNL2, USO1, KPNB1, VPS35, SOS1, SACM1L, USP6, SMC4, DDX5, CCDC91, S100A1, GOLGA5,
ARHGAP5, RNF6, CANX, SCCPDH, ABCB8, RO60, DBT, ZNF331, MED13, PURA, MNMIP1, AHCTF1, HNRNPH3, CCDC47, UFL1, UPF3A, MPHOSPH10, GTF2H3, EHBP1, TGIF2, DMXL1, CBR1, LARP4, USP34, SRBD1,
PRDM2, ZMYM2, ARFGEF1, LSM14A, CDC50A, IBTK, UPF2, PRP4K, ACTR2, TNKS2, AGA, SLK, LUC7L3, ZC3H11A, IFT81, TOP2A, RAMP3, PLXNB1, RIOK3, STK11, FBXW7, RBPJ, PDIA6, FAM13B, GBP2,
CHST10, C11orf71, MON2, C2CD5, ABHD4, ZNF611, MCL1, ICE1, ZC2HC1A, TMEM259, SLTM, THUMPD1, NF1, OTUD4, TOPBP1, ING3, OXTR, PPP4R3A, STAG2, GOLGA1, APAF1, CEP164, CSGALNACT2, ATP11B, ZNF271P,
CDV3, RAB3GAP1, MACF1, RIT1, HNRNPA2B1, BAZ2B, IGF2R, DNTTIP2, RBM39, ZNF587, EID1, MBTPS2, CAMSAP2, STX4, BAZ1A, ZNF160, CLINT1, PCYOX1, PJA2, LARP7, SLC25A36, MINDY2, PIK3CA, KIF2A, MEIS3P1,
BMPR2, EFL1, HNRNPK, CHPF2, PTPN11, SHOC2, LIN7C, FCGRT, SEPTIN7, FBXO38, GALNT2, ATXN7, CCNT2, SERINC3, LNPEP, ACTR3, IDUA, SPIN1, PLAA, WSB1, LYRM2, SLC26A2, TRMT2B, OSBPL9, NR3C1,
DENR, ADAMTS13, IL6ST, IRGQ, IPO7, ZBTB38, SLC7A11, SPG11, PNN, PLCG1, NCOA3, HNRNPR, NUCKS1, LEPROT, RAB22A, XPO7, ADAM10, ARPC3, ADCY6, TAGLN2, CDC5L, ZFYVE16, ANKRD12, NCOA2, PUM2,
QKI, MED23, PLXNB3, CLOCK, YTHDC2, NEAT1, ALAD, URI1, CASD1, SCARB2, TFE3, STAT2, NFE2L2, TRABD, ZNF217, PAFAH1B1, SLC38A6, PREPL, PLEKHA5, TRIO, HDLBP, FUS, IFRD1, ANKFY1, PILRB,
U2SURP, RHBDD3, SNTB2, SDF4, RTF1, MRE11, NEDD4, CCPG1, DEK, KLHL27, HDGFL3, SEC31A, JUN, TIA1, DLGAP4, IKZF5, CENPF, PDE7B, RNF115, MED1, ASPM, VIM, GLYR1, KDM7A, MNS1,
LYST, MBNL1, MLH1, SNX2, APC, CALU, EIF4G1, ZMYND8, SS18, LPGAT1, NUCB2, TOGARAM1, ZNF721, KIF11, MFSD11, CAPRIN2, SLF2, KIF18A, ACBD3, PRKCSH, FCHSD2, DNAH6, PHKB, CCNL1, RASA1,
CREB1, PRKAR1B, P4HA1, ARID4A, POLD3, BRCC3, TRIP12, TNPO2, SON, PPT1, ZMYM4, ATP7A, RPL11, ZDHHC17, TXNIP, USP1, VPS54, NHLRC2, WDFY3, ARFGEF2, RNF19A, DST, ZNHIT6, SMARCA2, RBL2,
PDK1, FAM50B, HR, RBM8A, PIK3R1, ATP13A3, ARMCX3, REV1, PARG, HECTD4, PRKAB2, APOE, TM9SF3, SP3, PIAS1, ELF1, GGNBP2, WASL, ERGIC2, DNAJC2, MLLT11, IK, TPP2, PKD2, PDS5B,
PHACTR2, SEPTIN11, DZIP3, ZC3H14, ZNF430, DCLRE1C, NIBAN1, PHF21A, USP32, EFHC1, RALGAPA1, WAPL, SRP14, APPL1, LIMS1, FPGT, TXLNA, WWC2, ZC3H7A, PDZD8, ADRA2B, ZNF140, SEL1L, ZNF23, BDKRB1,
LPP, MMUT, AGTPBP1, IRAK4, AGRN, HIPK1, MAP3K7, ITGAV, EPS15, KDM6B, NRDC, PSME4, PCOLCE, SEPTIN2, SPAG16, LRRFIP2, CLK4, ST20

Set: HCT116
Human colon colorectal carcinoma cell line from a male organism. Human colon carcinoma cell line; established from the primary colon carcinoma of an adult man. (BRENDA Tissue and Enzyme Source Ontology, BTO_0001109)
